hsa04672 Intestinal immune network for IgA production
Homo sapiens, miEAA, miRWalk Pathways mature

microRNAs (37):
hsa-miR-484, hsa-miR-24-3p, hsa-miR-106a-5p, hsa-miR-126-3p, hsa-miR-181c-5p, hsa-miR-126-5p, hsa-miR-224-5p, hsa-miR-31-5p, hsa-miR-215-5p, hsa-miR-633, hsa-miR-124-3p, hsa-miR-454-5p, hsa-miR-26a-5p, hsa-miR-148b-3p, hsa-miR-486-5p, hsa-miR-335-5p, hsa-miR-132-3p, hsa-miR-365a-3p, hsa-miR-98-5p, hsa-miR-150-5p, hsa-miR-877-3p, hsa-miR-155-5p, hsa-miR-766-3p, hsa-let-7a-5p, hsa-miR-192-5p,
hsa-miR-30c-5p, hsa-miR-21-5p, hsa-miR-375-3p, hsa-miR-101-3p, hsa-miR-1-3p, hsa-miR-122-5p, hsa-miR-23a-3p, hsa-miR-26b-5p, hsa-miR-744-5p, hsa-miR-103a-3p, hsa-miR-146a-5p, hsa-miR-125b-5p
